Organism: Homo sapiens
Source: Human Protein Atlas

Genes (11):
WFIKKN2, TIMP3, FETUB, TIMP1, WFIKKN1, TIMP2, NGF, SPOCK3, LXN, TIMP4, CCAR2

Gene class: Metalloenzyme inhibitor
